Autoimmune hemolytic anemia
Homo sapiens, Enrichr library DisGeNET

Set type: genes associated with a disease
Resource: https://www.disgenet.org

Genes (42):
LOC102723407 IL10 FCGR3A CD55 MIR150 IGHV3OR16-7 SLC3A2 PNP CASP10 RAG1 NLRP1 ADA FCGR3B KRT20 IGHV3-69-1 RAG2 TSLP CD47 RN7SL263P STAT1 SIRPA HMOX1 FAS IL6 CD59
CR1 MS4A1 MIR19A CDR3 TPP2 STAT3 SLC14A1 RASA1 IL2RA CTLA4 LRBA FOXP3 IGH NBN FASLG SOD1 STIM1
